Organism: Xenopus tropicalis
Source: Gene Ontology annotations
Aspect: biological process
Evidence codes: IBA biological aspect of ancestor

Genes annotated directly (1):
- etfrf1 (electron transfer flavoprotein regulatory factor 1): involved in, IBA

GO term: negative regulation of cellular respiration
Any process that stops, prevents or reduces the frequency, rate or extent of cellular respiration.
Identifier: GO:1901856
Synonyms: down regulation of cellular respiration; down regulation of oxidative metabolic process; down regulation of oxidative metabolism; down-regulation of cellular respiration; down-regulation of oxidative metabolic process; down-regulation of oxidative metabolism
Parent terms: is a negative regulation of metabolic process; is a regulation of cellular respiration
Regulates: negatively regulates cellular respiration
Child terms with annotated genes: negative regulation of oxidative phosphorylation (1)
